# Cell Transformation, Neoplastic

Organism: Homo sapiens
Source: Comparative Toxicogenomics Database

Marker or mechanism genes (141):
- AKR1C3 (aldo-keto reductase family 1 member C3): PMID 19696165
- MIR29A (microRNA 29a): PMID 22048643
- MYC (MYC proto-oncogene, bHLH transcription factor): PMID 12115494, 2543982, 29626521, 31504995
- MIR1275 (microRNA 1275): PMID 22048643
- TGFB1 (transforming growth factor beta 1): PMID 20172950
- KRAS (KRas proto-oncogene, GTPase): PMID 27510461
- SLC2A1 (solute carrier family 2 member 1): PMID 11953883
- MITF (melanocyte inducing transcription factor): PMID 25401301
- MIR200B (microRNA 200b): PMID 21292642
- EIF3I (eukaryotic translation initiation factor 3 subunit I): PMID 11830523, 24056964
- AKR1C1 (aldo-keto reductase family 1 member C1): PMID 19696165
- RELA (RELA proto-oncogene, NF-kB subunit): PMID 23069812, 29501572
- EZH2 (enhancer of zeste 2 polycomb repressive complex 2 subunit): PMID 29391238
- ATF3 (activating transcription factor 3): PMID 34364923
- MIR1469 (microRNA 1469): PMID 22048643
- CHRNA9 (cholinergic receptor nicotinic alpha 9 subunit): PMID 30259641
- MIR146A (microRNA 146a): PMID 22048643
- LIN28B (lin-28 RNA binding posttranscriptional regulator B): PMID 19483683
- MYD88 (MYD88 innate immune signal transduction adaptor): PMID 24362818
- MIR25 (microRNA 25): PMID 22048643
- IL7R (interleukin 7 receptor): PMID 21892159
- ACTG1 (actin gamma 1): PMID 25401301
- SP1 (Sp1 transcription factor): PMID 22009531
- POR (cytochrome p450 oxidoreductase): PMID 15089088
- ALDH1A1 (aldehyde dehydrogenase 1 family member A1): PMID 26783756, 29626521
- RAC1 (Rac family small GTPase 1): PMID 22011395
- LIN28A (lin-28 RNA binding posttranscriptional regulator A): PMID 19483683
- CDKL2 (cyclin dependent kinase like 2): PMID 25333262
- MIR654 (microRNA 654): PMID 28030816
- IGF1R (insulin like growth factor 1 receptor): PMID 23748240
- PROM1 (prominin 1): PMID 29626521
- MIR638 (microRNA 638): PMID 22048643
- CTNNB1 (catenin beta 1): PMID 29626521
- KRT5 (keratin 5): PMID 22011395
- MIR106A (microRNA 106a): PMID 20889678
- SNAI1 (snail family transcriptional repressor 1): PMID 24014025
- SLC16A1 (solute carrier family 16 member 1): PMID 11953883
- AKR1C2 (aldo-keto reductase family 1 member C2): PMID 19696165
- CTNND2 (catenin delta 2): PMID 23917401
- ESR1 (estrogen receptor 1): PMID 24014025, 27366082
- PHLPP1 (PH domain and leucine rich repeat protein phosphatase 1): PMID 21750348
- GIT1 (GIT ArfGAP 1): PMID 28100775
- NOTCH1 (notch receptor 1): PMID 22011395
- PXN (paxillin): PMID 28100775
- MIR99B (microRNA 99b): PMID 22048643
- TFRC (transferrin receptor): PMID 21785164
- NCF1 (neutrophil cytosolic factor 1): PMID 21742780
- MIR190A (microRNA 190a): PMID 21750348
- SUV39H1 (SUV39H1 histone lysine methyltransferase): PMID 29391238
- ARL6IP5 (ARF like GTPase 6 interacting protein 5): PMID 29545876
- HRAS (HRas proto-oncogene, GTPase): PMID 12115494, 18245498, 18829283, 22048643, 23877152
- MIR185 (microRNA 185): PMID 22048643
- GSK3B (glycogen synthase kinase 3 beta): PMID 29626521
- PHGDH (phosphoglycerate dehydrogenase): PMID 21804546
- TP53 (tumor protein p53): PMID 22009531
- MDM2 (MDM2 proto-oncogene): PMID 15550242
- ENO2 (enolase 2): PMID 22613180
- KCND2 (potassium voltage-gated channel subfamily D member 2): PMID 34418280
- MIR30D (microRNA 30d): PMID 22048643
- MIR320A (microRNA 320a): PMID 22048643
- TNFAIP3 (TNF alpha induced protein 3): PMID 24362818
- IGBP1 (immunoglobulin binding protein 1): PMID 21339737
- MIR34B (microRNA 34b): PMID 21339737
- MIR155 (microRNA 155): PMID 28688901
- APC (APC regulator of Wnt signaling pathway): PMID 19092804, 21967605
- MIR1915 (microRNA 1915): PMID 22048643
- VIM (vimentin): PMID 24014025
- PGBD5 (piggyBac transposable element derived 5): PMID 28504702
- ZEB2 (zinc finger E-box binding homeobox 2): PMID 21954225
- PTK2 (protein tyrosine kinase 2): PMID 23804419
- WNT5A (Wnt family member 5A): PMID 19061910
- MIR205 (microRNA 205): PMID 22048643
- NSD2 (nuclear receptor binding SET domain protein 2): PMID 24076604
- ERRFI1 (ERBB receptor feedback inhibitor 1): PMID 28688920
- TP63 (tumor protein p63): PMID 22011395
- MIR21 (microRNA 21): PMID 26101800, 27323401, 27344173, 28881718, 29501572
- SATB2 (SATB homeobox 2): PMID 26780400
- PTEN (phosphatase and tensin homolog): PMID 28823542
- KRT19 (keratin 19): PMID 22011395
- MIR221 (microRNA 221): PMID 22048643
- IRS1 (insulin receptor substrate 1): PMID 23748240
- BRCA1 (BRCA1 DNA repair associated): PMID 22048643
- JUN (Jun proto-oncogene, AP-1 transcription factor subunit): PMID 21726611, 8777434
- H19 (H19 imprinted maternally expressed transcript): PMID 32739445
- STAT3 (signal transducer and activator of transcription 3): PMID 25970160, 26101800, 34953898
- MMP14 (matrix metallopeptidase 14): PMID 23804419
- IL6 (interleukin 6): PMID 23593346, 26101800
- MALAT1 (metastasis associated lung adenocarcinoma transcript 1): PMID 26735578
- NOS2 (nitric oxide synthase 2): PMID 14700523
- KRT14 (keratin 14): PMID 22011395
- KRT15 (keratin 15): PMID 22011395
- CD34 (CD34 molecule): PMID 22011395
- E4F1 (E4F transcription factor 1): PMID 30506647
- PIM1 (Pim-1 proto-oncogene, serine/threonine kinase): PMID 23565217
- EDN1 (endothelin 1): PMID 25194819
- FOXA1 (forkhead box A1): PMID 32717239
- TSC22D1 (TSC22 domain family member 1): PMID 15089088
- PARG (poly(ADP-ribose) glycohydrolase): PMID 25628927, 27003318
- VEGFA (vascular endothelial growth factor A): PMID 30090327
- OCLN (occludin): PMID 24014025
- CXCL8 (C-X-C motif chemokine ligand 8): PMID 22015448
- FOS (Fos proto-oncogene, AP-1 transcription factor subunit): PMID 8777434
- TLX1 (T cell leukemia homeobox 1): PMID 20972433
- WFDC21P (WAP four-disulfide core domain 21, pseudogene): PMID 34953898
- MIR374B (microRNA 374b): PMID 22048643
- CTBP2 (C-terminal binding protein 2): PMID 28414304
- EGF (epidermal growth factor): PMID 12687016, 18245498, 18995957
- FN1 (fibronectin 1): PMID 24014025
- DUXAP10 (double homeobox A pseudogene 10): PMID 34373904
- NRG1 (neuregulin 1): PMID 19617202
- BCL2 (BCL2 apoptosis regulator): PMID 22666341, 2543982, 2848196
- MAPK8 (mitogen-activated protein kinase 8): PMID 21726611
- MIR1246 (microRNA 1246): PMID 22048643
- CXCR4 (C-X-C motif chemokine receptor 4): PMID 23743303
- ZEB1 (zinc finger E-box binding homeobox 1): PMID 21954225
- LGALS3 (galectin 3): PMID 16322222
- CLDN1 (claudin 1): PMID 24014025
- NFKB1 (nuclear factor kappa B subunit 1): PMID 20516118, 28823542
- SLC40A1 (solute carrier family 40 member 1): PMID 21785164
- FAM66C (family with sequence similarity 66 member C): PMID 34418280
- EHMT2 (euchromatic histone lysine methyltransferase 2): PMID 29391238
- MYCN (MYCN proto-oncogene, bHLH transcription factor): PMID 22286764
- EPAS1 (endothelial PAS domain protein 1): PMID 23333640, 26735578, 30090327
- KCNH2 (potassium voltage-gated channel subfamily H member 2): PMID 24830940
- LOXL2 (lysyl oxidase like 2): PMID 24014025
- CCND1 (cyclin D1): PMID 21726611, 24362009
- HMGN1 (high mobility group nucleosome binding domain 1): PMID 24747640
- MIR92B (microRNA 92b): PMID 22048643
- JAK2 (Janus kinase 2): PMID 35568132
- MIR15B (microRNA 15b): PMID 22048643
- HIF1A (hypoxia inducible factor 1 subunit alpha): PMID 29501572
- MIR877 (microRNA 877): PMID 22048643
- CCL18 (C-C motif chemokine ligand 18): PMID 23349697
- MMP9 (matrix metallopeptidase 9): PMID 14700523, 19617202, 22011395, 30090327
- ALK (ALK receptor tyrosine kinase): PMID 22286764, 23104988
- CDH1 (cadherin 1): PMID 24014025
- NANOG (Nanog homeobox): PMID 29626521
- SOD2 (superoxide dismutase 2): PMID 20516118, 21742780, 23964924, 25448439, 9067545
- EBF1 (EBF transcription factor 1): PMID 24362818
- CYP2A13 (cytochrome P450 family 2 subfamily A member 13): PMID 26084420
- MIR191 (microRNA 191): PMID 22048643, 29277653

Therapeutic target genes (19):
- CAT (catalase): PMID 20516118, 21742780, 23518002, 25448439, 27323401
- CCND1 (cyclin D1): PMID 21726611, 24362009
- ESR2 (estrogen receptor 2): PMID 22398780
- GCLC (glutamate-cysteine ligase catalytic subunit): PMID 30940545
- IGF2BP1 (insulin like growth factor 2 mRNA binding protein 1): PMID 34974052
- MEG3 (maternally expressed 3): PMID 34520792
- MIR143 (microRNA 143): PMID 26721309
- MIR21 (microRNA 21): PMID 26101800, 27323401, 27344173, 28881718, 29501572
- MIR34C (microRNA 34c): PMID 24362009
- MIRLET7C (microRNA let-7c): PMID 24704393
- MUC1 (mucin 1, cell surface associated): PMID 22457794
- NFE2L2 (NFE2 like bZIP transcription factor 2): PMID 35124418
- NFKB1 (nuclear factor kappa B subunit 1): PMID 20516118, 28823542
- NT5E (5'-nucleotidase ecto): PMID 34773529
- PARG (poly(ADP-ribose) glycohydrolase): PMID 25628927, 27003318
- PARP1 (poly(ADP-ribose) polymerase 1): PMID 33771647
- PDCD4 (programmed cell death 4): PMID 27323401, 27344173, 28881718
- SOD1 (superoxide dismutase 1): PMID 21742780, 2982513
- SOD2 (superoxide dismutase 2): PMID 20516118, 21742780, 23964924, 25448439, 9067545

Identifier: MESH:D002471
